Organism: Mus musculus
Source: Alliance of Genome Resources curated wild-type expression
Aspect: anatomical structure

Genes expressed here (52):
- Slc5a3 (solute carrier family 5 (inositol transporters), member 3): (TS28, RNA in situ)
- Sap18 (Sin3A-associated polypeptide 18): (TS27, RNA in situ)
- Crip2 (cysteine rich protein 2): (TS27, RNA in situ)
- Ugt2b34 (UDP glucuronosyltransferase 2 family, polypeptide B34): (TS26, RNA in situ)
- Adamts16 (ADAM metallopeptidase with thrombospondin type 1 motif 16): (TS26, RNA in situ)
- Foxj2 (forkhead box J2): (TS27, RNA in situ)
- Satb2 (special AT-rich sequence binding protein 2): (TS27, RNA in situ)
- Zfp91 (zinc finger protein 91): (TS27, RNA in situ)
- Dlst (dihydrolipoamide S-succinyltransferase): (TS28, RNA in situ)
- Tcf21 (transcription factor 21): (TS27, RNA in situ)
- Aldh1l1 (aldehyde dehydrogenase 1 family, member L1): (TS28, RNA in situ)
- Id3 (inhibitor of DNA binding 3): (TS27, RNA in situ)
- Calm2 (calmodulin 2): (TS28, RNA in situ)
- C1qbp (complement component 1, q subcomponent binding protein): (TS28, RNA in situ)
- Ptpn12 (protein tyrosine phosphatase, non-receptor type 12): (TS28, immunohistochemistry) PMID:11832424
- Hnf1b (HNF1 homeobox B): (TS27, RNA in situ)
- Ctnnb1 (catenin beta 1): (TS28, RNA in situ)
- Prdx1 (peroxiredoxin 1): (TS26, RNA in situ)
- Coxfa4 (cytochrome c oxidase associated subunit FA4): (TS26, RNA in situ)
- Wnk1 (WNK lysine deficient protein kinase 1): (TS28, RNA in situ)
- Klf9 (Kruppel-like transcription factor 9): (TS27, RNA in situ)
- Vdr (vitamin D (1,25-dihydroxyvitamin D3) receptor): (TS28, RNA in situ)
- Scin (scinderin): (TS28, immunohistochemistry) PMID:9819354
- Hpgd (hydroxyprostaglandin dehydrogenase 15 (NAD)): (TS28, immunohistochemistry) PMID:20448048
- Ing4 (inhibitor of growth family, member 4): (TS27, RNA in situ)
- Hnf4a (hepatic nuclear factor 4, alpha): (TS28, RNA in situ)
- Ccnd1 (cyclin D1): (TS28, RNA in situ)
- Ptk2 (PTK2 protein tyrosine kinase 2): (TS28, immunohistochemistry) PMID:10417825
- Id2 (inhibitor of DNA binding 2): (TS27, RNA in situ)
- Fxyd2 (FXYD domain-containing ion transport regulator 2): (TS28, RNA in situ)
- Lamb1 (laminin B1): (TS28, RNA in situ)
- Enpp2 (ectonucleotide pyrophosphatase/phosphodiesterase 2): (TS26, RNA in situ)
- Mt1 (metallothionein 1): (TS28, RNA in situ)
- Pkd2 (polycystin 2, transient receptor potential cation channel): (TS28, immunohistochemistry) PMID:10770959
- Umod (uromodulin): (TS28, immunohistochemistry) PMID:18618131; (TS28, immunohistochemistry); 2 more
- Irx1 (Iroquois homeobox 1): (TS28, RNA in situ) PMID:17875669
- Hes5 (hes family bHLH transcription factor 5): (TS27, RNA in situ)
- Irx2 (Iroquois homeobox 2): (TS28, RNA in situ) PMID:17875669
- Me3 (malic enzyme 3, NADP(+)-dependent, mitochondrial): (TS28, RNA in situ)
- Lig1 (ligase I, DNA, ATP-dependent): (TS28, RNA in situ)
- Tnnc1 (troponin C, cardiac/slow skeletal): (TS26, RNA in situ); (TS28, RNA in situ)
- Cdh11 (cadherin 11): (TS28, RNA in situ)
- Slc8a1 (solute carrier family 8 (sodium/calcium exchanger), member 1): (TS28, RNA in situ)
- Slc12a1 (solute carrier family 12, member 1): (TS27, immunohistochemistry) PMID:39137214; (TS27, immunohistochemistry) PMID:33737325; 4 more
- Rorc (RAR-related orphan receptor gamma): (TS27, RNA in situ)
- Clcnka (chloride channel, voltage-sensitive Ka): (TS26, RNA in situ)
- Sostdc1 (sclerostin domain containing 1): (TS28, knock-in reporter) PMID:25664690; (TS28, knock-in reporter) PMID:17943079
- Spp1 (secreted phosphoprotein 1): (TS28, RNA in situ)
- Tfe3 (transcription factor E3): (TS27, RNA in situ)
- Trim2 (tripartite motif-containing 2): (TS27, RNA in situ)
- Actc1 (actin, alpha, cardiac muscle 1): (TS28, RNA in situ)
- Trim44 (tripartite motif-containing 44): (TS27, RNA in situ)

Further genes annotated to more specific terms (5):
- Anapc11 (anaphase promoting complex subunit 11)
- Ptgs2 (prostaglandin-endoperoxide synthase 2)
- Scpep1 (serine carboxypeptidase 1)
- Tfap2b (transcription factor AP-2 beta)
- Vwa2 (von Willebrand factor A domain containing 2)

Structure: distal straight tubule of renal cortex
Identifier: EMAPA:28396
Parent terms: part of renal distal tubule; part of cortical renal tubule of mature nephron group
Child terms with annotated genes: macula densa (18); postmacula segment of distal straight tubule (8); premacula segment of distal straight tubule of renal cortex (9)
